Organism: Homo sapiens
Source: Harmonizome dataset GeneRIF Biological Term Annotations
Set type: biological term
Association: gene-biological term associations from literature-supported statements describing functions of genes
Measurement: association by literature curation

Genes (24):
IL6 STAT3 NUMB PTGER2 IL11 IGF2 PTGS2 BTC FASLG CRIPTO IGF1R IL11RA CXCL8 LVRN EGFR MAP2K2 IGFBP1 MAP2K1 VIP PTGER1 ERBB4 PTGER4 GALNT2 FAS

Gene list: evt
